MICA
Homo sapiens, Harmonizome dataset Pathway Commons Protein-Protein Interactions

MHC class I polypeptide-related sequence A. This gene encodes the highly polymorphic major histocompatability complex class I chain-related protein A. The protein product is expressed on the cell surface, although unlike canonical class I molecules it does not seem to associate with beta-2-microglobulin. It is a ligand for the NKG2-D type II integral membrane protein receptor. The protein functions as a stress-induced antigen that is broadly recognized by intestinal epithelial gamma delta T cells. Variations in this gene have been associated with susceptibility to psoriasis 1 and psoriatic arthritis, and the shedding of MICA-related antibodies and ligands is involved in the progression from monoclonal gammopathy of undetermined significance to multiple myeloma. Alternative splicing of this gene results in multiple transcript variants. [provided by RefSeq, Jan 2014] (NCBI Entrez Gene Database, 100507436)

Link: http://www.ncbi.nlm.nih.gov/gene/100507436
Set type: interacting protein
Association: protein-protein associations from low-throughput or high-throughput protein-protein interaction data
Measurement: association by data aggregation

Genes (4):
LGALS3, RPS27A, KLRK1, POT1
